dihydroorotate dehydrogenase activity (GO:0004152)
Homo sapiens, miEAA, GO Annotations indirect mature

microRNAs (116):
hsa-miR-106a-5p, hsa-miR-106b-5p, hsa-miR-1200, hsa-miR-1247-3p, hsa-miR-1271-3p, hsa-miR-1273h-5p, hsa-miR-142-5p, hsa-miR-149-3p, hsa-miR-17-5p, hsa-miR-1827, hsa-miR-1910-3p, hsa-miR-1910-5p, hsa-miR-1976, hsa-miR-204-5p, hsa-miR-20a-5p, hsa-miR-20b-5p, hsa-miR-211-5p, hsa-miR-2114-5p, hsa-miR-219a-2-3p, hsa-miR-219b-3p, hsa-miR-26b-5p, hsa-miR-298, hsa-miR-302f, hsa-miR-3074-5p, hsa-miR-30b-3p,
hsa-miR-30c-1-3p, hsa-miR-30c-2-3p, hsa-miR-3124-3p, hsa-miR-3127-3p, hsa-miR-3140-5p, hsa-miR-33b-3p, hsa-miR-3613-3p, hsa-miR-3689a-3p, hsa-miR-3689b-3p, hsa-miR-3689c, hsa-miR-371a-5p, hsa-miR-371b-5p, hsa-miR-372-5p, hsa-miR-373-5p, hsa-miR-377-5p, hsa-miR-378a-5p, hsa-miR-3929, hsa-miR-4257, hsa-miR-4455, hsa-miR-4478, hsa-miR-4524a-3p, hsa-miR-455-3p, hsa-miR-4649-3p, hsa-miR-4680-3p, hsa-miR-4719,
hsa-miR-4722-3p, hsa-miR-4722-5p, hsa-miR-4728-5p, hsa-miR-4740-3p, hsa-miR-4755-5p, hsa-miR-4768-3p, hsa-miR-485-5p, hsa-miR-5006-3p, hsa-miR-5088-3p, hsa-miR-5089-5p, hsa-miR-515-3p, hsa-miR-519d-3p, hsa-miR-519e-3p, hsa-miR-526b-3p, hsa-miR-548at-5p, hsa-miR-548az-5p, hsa-miR-548n, hsa-miR-548t-5p, hsa-miR-550a-3-5p, hsa-miR-550a-5p, hsa-miR-5588-3p, hsa-miR-5589-5p, hsa-miR-5590-3p, hsa-miR-561-3p, hsa-miR-5690,
hsa-miR-5692a, hsa-miR-5694, hsa-miR-6086, hsa-miR-609, hsa-miR-615-3p, hsa-miR-616-5p, hsa-miR-619-5p, hsa-miR-623, hsa-miR-648, hsa-miR-6506-5p, hsa-miR-6511a-5p, hsa-miR-665, hsa-miR-6727-3p, hsa-miR-6734-3p, hsa-miR-6746-5p, hsa-miR-6747-3p, hsa-miR-6756-3p, hsa-miR-6771-5p, hsa-miR-6772-5p, hsa-miR-6776-5p, hsa-miR-6778-3p, hsa-miR-6779-5p, hsa-miR-6780a-5p, hsa-miR-6785-5p, hsa-miR-6788-5p,
hsa-miR-6799-5p, hsa-miR-6808-5p, hsa-miR-6832-3p, hsa-miR-6838-3p, hsa-miR-6883-5p, hsa-miR-6884-5p, hsa-miR-6893-5p, hsa-miR-7106-5p, hsa-miR-7152-5p, hsa-miR-7160-5p, hsa-miR-7977, hsa-miR-8485, hsa-miR-887-5p, hsa-miR-890, hsa-miR-93-5p, hsa-miR-940
